# ASCL2 (achaete-scute family bHLH transcription factor 2)

Organism: Homo sapiens
Source: ChEA3 tissue library, fibroblast
Content: genes co-expressed with the factor in samples of this tissue

Co-expressed genes (300):
SDR16C5, B3GNT3, COL17A1, FGFBP1, RP11-578F21.13, TP63, GJB6, RP5-1125M8.3, KRT5, FRG2DP, TNS4, LAMA3, CTB-31N19.2, HEPHL1, GNA15, OR56A1, LAMC2, FRG2IP, IFNK, IRX4, IGHV3-35, RP11-440L16.1, OR2AF1P, KRT17, CD1B,
KLK9, RP11-864G5.7, DSC3, FAT2, JAG2, LAMB3, SFN, PKP1, RP11-75A5.1, UBDP1, SERPINB5, HORMAD1, RP11-506K19.2, RP11-502M1.1, OR51F4P, KRT16P4, GJB3, KRT14, MTATP6P31, MAJIN, LAD1, XXBAC-BPG299F13.15, ANXA8, DEFB136, RP11-328P23.3,
IGLV3-17, HCAR2, AC006427.2, OR5AZ1P, WFDC5, AL022345.11, RP11-49G2.4, MTCO2P25, GPHB5, CERS3, TRAV41, ITGB4, HLA-C, RP11-1195F20.7, RP11-118M12.1, RP11-589M2.1, TLX3, RP11-959F10.6, RP4-604G5.3, OR5M4P, TRIM29, CFL1P8, TRAV31, TRAJ49, RP11-433O3.1,
KIR2DS2, NPAP1P7, IRF6, ITGB6, KRT75, OR10T1P, LY86, OR2T1, RP11-60C6.6, GSC2, KRT6A, RP11-2G1.3, ZFHX3, RASGEF1C, TFCP2L1, PPP1R26P2, AF228730.13, KRT16P6, RP11-361A23.2, RP11-657G5.2, TRBV3-1, GPA33, IFNL2, RP11-455J15.1, GPR87,
GALNT3, AC003958.6, ANXA8L1, CALML3, RP11-8L8.1, IL38, TTLL8, CLCA2, HLA-F, OR4M1, TDRD10, RP11-1315F8.2, OR11L1, AFAP1L2, DNM1P32, HLA-B, NDRG1, RP1-215K18.4, OR52B3P, ATF3, S100A2, XXBAC-BPG181B23.6, CELSR1, ST6GALNAC2P1, CA9,
SACK1B, EPPK1, RP11-570J4.1, OR6N1, RP4-738P11.3, HMX1, RNF149, STXBP2, OLFM4, EGFL7, CTC-339O9.2, PKP3, BUB1B-PAK6, TNFSF10, HLA-H, STX3, CEBPA, STON2, SHISA8, PRR21, OR5M11, ISCUP1, CASP14, MTRNR2L7, MPZL2,
ELOVL3, LL22NC03-88E1.17, RP11-616M22.10, DLL1, EVPL, OR2T5, OR8K2P, PRAMEF6, HLA-A, HEY2, PRAMEF5, IGKV1OR2-118, EEF1A2, ZACNP1, DSG3, HLA-DPA2, SERPINB3, GARIN5A, GIPC3, HLA-E, KCNK13, RP11-433C9.3, HELT, SIGLEC7, TYMP,
HSPH1, CHST15, HLA-T, RNASE7, HES4, TCF15, ENO2, GJB5, RP11-342F17.2, ADGRF4, UBQLN1, NEU1, ISM2, RPL7P1, RP11-31H5.1, EIF5AP4, SH2D2A, CTD-2313N18.8, NXPH4, HERC5, SEPTIN14P1, HLA-P, MTND4P21, ZNRF4, RP1-274L7.3,
C1orf116, EPSTI1, CRTAC1, ARRDC2, SPINT1, GAPDHP1, KRT16P5, JUP, DNAJB1, GLULP5, RPS6KA1, OR2T29, PPP2R2C, SLC10A4, BIK, AMTN, SPRR1A, BHLHA9, ISG15, IGKV1-33, KIAA0040, POU2AF2, CTSV, TACSTD2, GPR158,
RP11-403B2.10, KRT6B, GS1-124K5.8, ZBED2, SEMA4D, CXorf49, CXorf49B, MTND1P26, OR52U1P, TRAPPC2P4, DOCK6, KRT16P1, EGLN3, MANF, UNC93B4, SUMO1P4, KRTAP6-3, YPEL5P3, AQP5, OAS3, RP11-302F12.2, HSPA1A, OVOL1, PDPN, POR,
YBX1P10, DOCK9, RP11-432M8.9, DTX1, TAP1, CD55, PRAMEF4, PER1, TRAV38-1, IRF7, EPOP, NOD2, DHH, PTP4A3, RP11-600G3.1, DDX60, CD86, COXFA4L2, ARL8A, RP3-407E4.3, PRDX2, MTCO1P40, RP11-459A10.1, RP11-1109M24.12, CADM4,
SPRR4, DUOXA1, CEBPB, NRARP, HLA-W, NANOGP9, SLC3A2, AC091654.7, YBX3, FABP1, C1QTNF1, DPYSL4, PLCH2, RP11-10E6.1, PRAMEF2, TNFRSF21, RP11-58O3.1, CHTF8P1, SACK1H, WNT3A, ZNRF2, SSTR5, RP4-633H17.2, TDO2, LSR
